Esophagus_Wang06_245genes
Homo sapiens, GeneSigDB

Supplemental table 2    EAC-specific genes  ( EAC vs.  NE)

Tissue: Esophagus
Study organism: Human
Platform: Custom cDNA Array
Source paper: PMID 16449976, SuppTable21

Genes (189):
ACAA1, ACAA2, ACOX1, ADGRE5, ADIPOR1, ADIRF, ADK, AFDN, AGPAT2, ALDH1A3, ALDH3A1, ALDH4A1, AMFR, AMPD2, ANXA4, ANXA5, AP3S1, AQP9, ARF3, ASCC1, ATF3, ATXN3, BAK1, BTN3A3, C1R,
C1S, C4A, CALU, CAPNS1, CAST, CCL4, CCR7, CD34, CDK7, CNN3, COL3A1, COL5A2, COL6A3, COL9A2, CR2, CREB3, CRYAB, CS, CSF2RB, CTSH, DAP, DAPK1, DDX3X, DUSP2, DUSP5,
DUSP6, DUSP7, ECE1, ELF5, ENC1, EPHX1, EREG, FCER1G, FKBP6, FMOD, FN1, FOSB, FOSL2, FUT1, GALNT3, GBP3, GCC2, GJB2, GM2A, GNB5, GOLGA2, GPC1, GPRC5B, GPX2, GPX3,
GSTO1, GTF3C1, HCAR3, HECTD1, HLA-A, HLA-DRB5, HSD17B3, HSPE1, ICAM2, IFI30, IFITM1, IFITM3, IFNGR1, IGFBP2, IGFBP3, IGFBP7, IL1B, IMPA1, IRF3, ITGAM, JCHAIN, JUN, KCNK1, KCNK5, KDELR2,
KIF1C, KNG1, KRT5, LAMA3, LAPTM5, LASP1, LGALS2, LUM, MAL, MAPKAPK3, MCM7, MEP1A, MMP12, MMP7, MMP9, MOSPD3, MYADM, NCOA1, NCOA3, NHERF1, NOMO1, NOTCH4, NR4A1, NRP1, NSDHL,
NUCB2, ODC1, OXCT1, PARP14, PDCD4, PECAM1, PF4, PGAM1, PGF, PIGT, PIM2, PITPNA, PLS1, PLXNC1, PMM1, PNPLA2, PPP2R2C, PPP4R1, PRDX6, PROM1, PSMB9, RAB6A, RABGGTA, RAC1, RGS3,
RPP30, RXRA, S100A11, S100A12, SDC4, SERPINE1, SERPING1, SFXN3, SH3GL1, SHMT1, SLC16A4, SLC16A6, SLC1A3, SLC26A2, SLC27A4, SMTN, SOCS3, SPARC, SRI, SSR2, STAT4, STIM1, STK17B, STK38, TAF15,
TBXAS1, TCF7L2, THY1, TIAM1, TNFAIP3, TNFRSF12A, TNFRSF1B, TRIB2, TRIM31, UCP2, UPP1, WWP1, YWHAQ, ZNF593
